# PMC9377669-tx1c00392 Si 002.xlsx-Thalidomide-ZNF503 ZNF503

Organism: Homo sapiens
Source: Enrichr library Rummagene transcription factors
Set type: gene sets mined from supplementary tables of open-access papers
Resource: https://rummagene.com/

Genes (664):
TLE4 ALG10 KNL1 RGMB FGF18 NR5A2 PHLDA1 SKAP2 SOCS1 TPR FZD3 NEFM PMCH VWA5B1 BDP1 NFE2 ESYT2 ETV5 TTC3 CHAC1 PAH WDR17 FAM76B MT1X RAB39B
PRKCB FAM162B PDZRN3 RET ELAVL3 TMTC3 DKK4 TAP2 APOBEC3F P2RY1 EGFL6 NANOGP8 TMEM33 KIF21A HTR1D CLCN5 TNFRSF19 LTN1 MECOM DIO2 BNC2 MANEA ETS1 TNFSF9 PATJ
FILIP1 GATA4 MZT1 CLMP EGR3 NAALAD2 WDR76 EDAR FBXL13 PTGER4 HOXD1 NTRK2 HAS2 PPP1R3B CCL26 SFPQ GADD45G SAMD4A FAM162A GAL GEN1 TAFA2 MAP9 SREK1 MSX2
FST TSC22D3 YBX3 RORB HPGD CCN2 KCTD16 NFE2L3 CFAP97 L1TD1 ARID5B IGFBP7 LEF1 MATCAP2 ELOVL2 IQCH SMARCA2 FANCB MAP7D2 DSC2 HS6ST2 ST8SIA1 CALCA JMJD1C FLT1
EED CCN1 TNMD SMIM10L2B AMIGO2 GSAP SCIN PCDH10 NRK SLC10A4 FGF8 GABBR2 LRRC2 PRSS35 ESCO1 PHLDB2 HMGCS1 TAC1 AP1AR PRSS23 DUSP4 CEP290 CALB1 FOSL1 ADGRG2
FOXG1 WNT5B ZNF208 LRRC3B CCDC186 SLC38A4 AKR1C3 ANXA1 GPM6A ARHGAP24 MED18 VWDE PCDH8 PLAGL1 TRH TMCC3 DNER RBAK EIF5B WNT5A MMP16 APCDD1 SCNN1G PNN DAZ4
OGFRL1 MEGF10 TSHZ1 METTL9 ZNF729 VPS13A SLIT2 PCDH9 TMEM170B VGLL3 FBXO22 API5 EPHB1 ALG5 SHISA3 ZDBF2 ATP6V0A4 PREX2 LIN7A ETV4 RSF1 AKR1C2 G0S2 FUT9 INHBE
CH25H LIFR RAB3IP SERPINE1 SEMA3C CD44 DYNC1I1 DST PITX2 OSBPL8 TBX3 KRT19 ID1 DNAJC15 NAA30 DHRS3 PRICKLE1 CDH11 VMA21 PCSK9 LAMP3 CCDC88A APOBEC3D LPAR6 HEATR3
VSNL1 LRCH2 PLA2G4A AKR1C4 PRNP SMG1 TBXT CTCFL ADAMTS18 RBM24 AFF4 SP5 PYHIN1 LMO3 GUCY1B1 PLK2 TWIST1 DDIT3 XK SLC25A13 HSPA4L CXCL14 PRELID2 ZNF107 CCDC18
DMRT1 RPAIN VDAC3 CTHRC1 G3BP1 SFN LAMP5 UBE2QL1 MT2A FAM167A KCNT2 NHLH2 DTNA HOXA3 GPRIN3 ZFR NEFH ZNF726 IGFBP3 FAT3 ARHGAP29 MAMDC2 RAC1 DLK1 DDX17
MYCT1 PPP4R4 RABGAP1L ANKRD37 RASSF8 DUSP6 DMXL1 CRYBG1 ANKLE1 MEIS2 GREB1L TIMP3 TMF1 LEFTY2 NRIP1 UNC93A AFF3 PRKAA2 MFAP3L ACTA1 CDX2 KIF1A DKK1 RBM20 DLX5
ZNF385C NSL1 ERI1 PIK3C2A LIMCH1 NEK3 ZNF638 STC2 HOXB3 RUFY2 EGR1 LRATD1 ARX EEA1 B3GNT7 OTX2 DLGAP1 AFDN CHD2 PTGR3 SMIM10 CFAP95 PDLIM3 VEGFA FOS
ABCG1 TRIB3 FGF19 RPL37A THBS1 SLITRK4 RTN1 ETV1 KIF14 RAB30 PCK2 SHISA2 ZNF732 WIF1 RAB2A GTSF1 SMIM10L2A FGF2 ZNF711 LY75 MDM2 LY75-CD302 ANO4 LACC1 NKTR
CXCL6 STYX ZCCHC7 TMEFF2 STON2 ZNF703 SLC7A11 ZNF91 ACTC1 MAP2 H1-2 GBX2 GPR83 NODAL DLX6 TSGA10 GDF15 SLC12A1 NPTX2 PAG1 SLC39A8 CDK1 MSRB3 TEX15 SKIC3
JCAD PLEKHH2 IL15 SPP1 GATM GABRB2 BRIP1 VLDLR MGARP CADM2 SPRY4 DHRS2 ZIC1 PUS7L BMP2 CCR7 CCNA1 HAS3 PRR14L RPS11 PANK2 STC1 MSX1 PPFIBP1 NUCKS1
RARB LHFPL6 INSM1 ZCCHC12 NCKAP1 CNTNAP2 LCK CPM HOXA1 ABHD12B ZMYM2 RERG SSTR1 MAFF PGK1 CCDC92 FILIP1L AQP4 RASEF MAFB EOMES NASP PRDM1 POLR3G PMCHL1
PNISR PLXNC1 PCDH18 TM6SF1 CBL PHLDA2 SLC16A7 REL RASSF4 THBS2 SLITRK5 CBX4 SLC18A2 CELF4 AURKA MEIOC EEF1D CXCR2 B3GALT5 B3GALNT1 CTH DUSP5 PLPPR4 RSPO3 FGFBP3
ZNF708 GOLGA4 HTR7 DCLK1 PCSK1 HOXB1 TNF RAB3B NRXN1 SLC30A1 PLCL2 SLC16A3 NCAM1 RHOB FZD1 PGAP1 GNAL SNAI2 MACC1 MKX ENC1 DDX6 ZNF728 ME1 PNMA2
CLGN OPRK1 MINDY2 TRIM9 ELMOD1 HINT3 CNTN1 GULP1 HEATR1 PYY PYY3 FOXP2 GAS1 GPAT3 HOXB2 DDIT4 TCAF1 SERPINE2 ATP1B3 H1-3 STMN2 AREG FAR1 LY6G6D RORA
ITGA4 ATF5 SFRP2 TTC29 GLB1L3 RIN2 AQP3 CHST15 PLAAT1 MYRFL TFPI2 HOXB8 TNFRSF11B SERPINB9 LEFTY1 PSMA5 PROX1 RSRP1 HOXA5 ZBTB10 HERPUD1 SLC1A2 HHEX PRRC2C CXCL5
APELA DSEL RUNDC3B EPHA7 CUZD1 RPL14 ZNF90 PLAT IRX1 NEDD9 SH2B3 SOX9 HSPA2 SYT1 ALDH1L2 DPP10 ANXA3 NLGN1 CDX1 SOX3 DAZ3 VIL1 PCDH19 CLDN11 BOLA2B
MATN3 WDHD1 APOBEC3B KLHL14 ZFP64 SERPINB1 SEMA6A PRDM5 PARL APOBEC3G DUSP9 EDNRB TMEM150C FBXL14 ASPM ARMH4 CCT4 CXCR4 LRAT NPL BOD1L1 RTKN2 CALCR DACH1 UBE2D3
ADGRG6 TFAP2A NANOG UNC5A ST6GAL2 CDK6 RPL37AP8 CYP26A1 CREB5 NANOGP1 ADGRV1 ACSL1 IGFBPL1 FGF4 RBMS3 MLF1 PRRX1 FAM13C ZEB2 MORF4L2 MIXL1 SLC1A4 EPHA4 FZD10 ZCCHC18
KLF11 TNFAIP6 ATRX BCLAF1 ABAT ZNF595 LZTS1 KIF26B AKR1C1 ATP6V0E1 GLS ACKR3 NIPBL ZNF99 H1-4 COLEC12 NIBAN1 HRK TBC1D32 JUN FABP7 ZDHHC21 PRTG THRB CEBPB
CDA LYPD1 ZNF718 SFRP1 FSD1L MRPS15 DAZ2 ZNF716 APOBEC3H ID4 ST8SIA4 ANKRD12 TAFA4 PMCHL2 LIX1 AGTPBP1 DESI2 ZFPM2 ALG10B TAGLN DAZL COL6A1 SP8 MBNL3 BST2
WDR72 WLS HNRNPU GDF3 PCDH17 DAZ1 GABRA5 BOLA2 PAX3 PAPLN SATB2 FEZ1 PLEKHA2 MICU3 MPPED2 ZNF490 FGF21 SOX2 MNDA NKX1-2 KDR TNFSF11 PAWR GAD1 HUNK
FGD4 CENPE CYP1B1 EIF4G3 ABCA1 H2BC5 STOX1 RGS16 EPAS1 KLF4 HES1 CENPF ZNF117 FOXA2

Study: PMC9377669
